microRNA set: Colonic adenocarcinoma
Species: Homo sapiens
Database: miEAA, MNDR precursor

microRNAs (2):
hsa-mir-223 hsa-mir-370
